# PMC11637729-BJH-205-2450-s001.docx-1-RELA_RELA

Organism: Homo sapiens
Source: Harmonizome dataset Rummagene Transcription Factor Associations 2026
Set type: transcription factor
Association: gene-transcription factor associations from automated text-mining of biomedical literature
Measurement: association by text-mining

Genes (43):
- DCLRE1A (DNA cross-link repair 1A)
- RELB (RELB proto-oncogene, NF-kB subunit)
- RFX5 (regulatory factor X5)
- RFXANK (regulatory factor X associated ankyrin containing protein)
- RFXAP (regulatory factor X associated protein)
- RHOH (ras homolog family member H)
- RIPK1 (receptor interacting serine/threonine kinase 1)
- RNASEH2A (ribonuclease H2 subunit A)
- RNASEH2B (ribonuclease H2 subunit B)
- RNASEH2C (ribonuclease H2 subunit C)
- RNF168 (ring finger protein 168)
- RNF186 (ring finger protein 186)
- RNF31 (ring finger protein 31)
- RORC (RAR related orphan receptor C)
- RPSA (ribosomal protein SA)
- RTEL1 (regulator of telomere elongation helicase 1)
- SAMD9 (sterile alpha motif domain containing 9)
- SAMD9L (sterile alpha motif domain containing 9 like)
- SAMHD1 (SAM and HD domain containing deoxynucleoside triphosphate triphosphohydrolase 1)
- SART3 (spliceosome associated factor 3, U4/U6 recycling protein)
- SBDS (SBDS ribosome maturation factor)
- SEC61A1 (SEC61 translocon subunit alpha 1)
- SEMA3E (semaphorin 3E)
- SERPING1 (serpin family G member 1)
- SH2D1A (SH2 domain containing 1A)
- SH3BP2 (SH3 domain binding protein 2)
- SH3KBP1 (SH3 domain containing kinase binding protein 1)
- SKIC2 (SKI2 subunit of superkiller complex)
- SLC29A3 (solute carrier family 29 member 3)
- SLC35C1 (solute carrier family 35 member C1)
- SLC37A4 (solute carrier family 37 member 4)
- SLC39A7 (solute carrier family 39 member 7)
- SLC46A1 (solute carrier family 46 member 1)
- SLC6A20 (solute carrier family 6 member 20)
- SLC7A7 (solute carrier family 7 member 7)
- SLC9A3 (solute carrier family 9 member A3)
- SLCO2A1 (solute carrier organic anion transporter family member 2A1)
- SMARCAL1 (SNF2 related chromatin remodeling annealing helicase 1)
- SMARCD2 (SWI/SNF related BAF chromatin remodeling complex subunit D2)
- SMURF1 (SMAD specific E3 ubiquitin protein ligase 1)
- SNX10 (sorting nexin 10)
- SOCS4 (suppressor of cytokine signaling 4)
- SP110 (SP110 nuclear body protein)

Study: PMC11637729
